GO term: oxidoreductase activity, acting on diphenols and related substances as donors, oxygen as acceptor
Species: Homo sapiens
Database: Gene Ontology annotations
Description: Catalysis of an oxidation-reduction (redox) reaction in which a diphenol, or related compound, acts as a hydrogen or electron donor and reduces oxygen.
Identifier: GO:0016682
Parent terms: is a oxidoreductase activity, acting on diphenols and related substances as donors
Child terms with annotated genes: catechol oxidase activity (1)
Aspect: molecular function
Evidence codes: IDA direct assay

Shown not to apply (1):
- LACC1 (laccase domain multifunctional purine nucleosidase 1): enables, IDA PMID:27959965; IDA PMID:31978345

Further genes annotated to more specific terms (1):
- TYRP1 (tyrosinase related protein 1)
